Organism: Homo sapiens
Source: Harmonizome dataset COMPARTMENTS Curated Protein Localization Evidence Scores
Set type: cellular component
Association: protein-cellular component associations by integrating evidence from manual literature curation
Measurement: association by literature curation

Genes (100):
- AP2A1 (adaptor related protein complex 2 subunit alpha 1)
- DMBT1 (deleted in malignant brain tumors 1)
- RILP (Rab interacting lysosomal protein)
- ANXA3 (annexin A3)
- RAB11FIP1 (RAB11 family interacting protein 1)
- RAB7A (RAB7A, member RAS oncogene family)
- TYRP1 (tyrosinase related protein 1)
- AP2S1 (adaptor related protein complex 2 subunit sigma 1)
- HLA-DPA1 (major histocompatibility complex, class II, DP alpha 1)
- HLA-DRB3 (major histocompatibility complex, class II, DR beta 3)
- HLA-DRB1 (major histocompatibility complex, class II, DR beta 1)
- CD74 (CD74 molecule)
- HLA-DRB4 (major histocompatibility complex, class II, DR beta 4)
- MDM2 (MDM2 proto-oncogene)
- HLA-DRB5 (major histocompatibility complex, class II, DR beta 5)
- CD36 (CD36 molecule (CD36 blood group))
- ATP6V0C (ATPase H+ transporting V0 subunit c)
- CACNG3 (calcium voltage-gated channel auxiliary subunit gamma 3)
- ATP6V0D2 (ATPase H+ transporting V0 subunit d2)
- ATP6V0D1 (ATPase H+ transporting V0 subunit d1)
- DLG4 (discs large MAGUK scaffold protein 4)
- SH3GL2 (SH3 domain containing GRB2 like 2, endophilin A1)
- WNT5A (Wnt family member 5A)
- SGIP1 (SH3GL interacting endocytic adaptor 1)
- CACNG8 (calcium voltage-gated channel auxiliary subunit gamma 8)
- VAMP1 (vesicle associated membrane protein 1)
- VAMP2 (vesicle associated membrane protein 2)
- ATP6V0E2 (ATPase H+ transporting V0 subunit e2)
- CLTA (clathrin light chain A)
- CLTC (clathrin heavy chain)
- WASL (WASP like actin nucleation promoting factor)
- AP2M1 (adaptor related protein complex 2 subunit mu 1)
- HLA-DRA (major histocompatibility complex, class II, DR alpha)
- CACNG2 (calcium voltage-gated channel auxiliary subunit gamma 2)
- CACNG4 (calcium voltage-gated channel auxiliary subunit gamma 4)
- RPS27A (ribosomal protein S27a)
- ATP6V0E1 (ATPase H+ transporting V0 subunit e1)
- DNM2 (dynamin 2)
- GRIA2 (glutamate ionotropic receptor AMPA type subunit 2)
- GRIA1 (glutamate ionotropic receptor AMPA type subunit 1)
- HLA-DPB1 (major histocompatibility complex, class II, DP beta 1)
- SCARB1 (scavenger receptor class B member 1)
- CD163 (CD163 molecule)
- CD207 (CD207 molecule)
- FCGR1BP (Fc gamma receptor Ib, pseudogene)
- FCGR1A (Fc gamma receptor Ia)
- COLEC12 (collectin subfamily member 12)
- NOSTRIN (nitric oxide synthase trafficking)
- ATP6V0B (ATPase H+ transporting V0 subunit b)
- HLA-DQB3 (major histocompatibility complex, class II, DQ beta 3)
- SCARF1 (scavenger receptor class F member 1)
- AP2B1 (adaptor related protein complex 2 subunit beta 1)
- SLC11A1 (solute carrier family 11 member 1)
- TCIRG1 (T cell immune regulator 1, ATPase H+ transporting V0 subunit a3)
- CAMK2D (calcium/calmodulin dependent protein kinase II delta)
- CAMK2G (calcium/calmodulin dependent protein kinase II gamma)
- CAMK2A (calcium/calmodulin dependent protein kinase II alpha)
- CAMK2B (calcium/calmodulin dependent protein kinase II beta)
- B2M (beta-2-microglobulin)
- HLA-DQB1 (major histocompatibility complex, class II, DQ beta 1)
- MSR1 (macrophage scavenger receptor 1)
- HLA-DQA2 (major histocompatibility complex, class II, DQ alpha 2)
- HLA-DQA1 (major histocompatibility complex, class II, DQ alpha 1)
- HLA-DQB2 (major histocompatibility complex, class II, DQ beta 2)
- SYT1 (synaptotagmin 1)
- SYT2 (synaptotagmin 2)
- MARCO (macrophage receptor with collagenous structure)
- HLA-B (major histocompatibility complex, class I, B)
- HLA-A (major histocompatibility complex, class I, A)
- HLA-G (major histocompatibility complex, class I, G)
- HLA-F (major histocompatibility complex, class I, F)
- UBA52 (ubiquitin A-52 residue ribosomal protein fusion product 1)
- GRIA4 (glutamate ionotropic receptor AMPA type subunit 4)
- AP2A2 (adaptor related protein complex 2 subunit alpha 2)
- LDLR (low density lipoprotein receptor)
- ATP6V0A4 (ATPase H+ transporting V0 subunit a4)
- FZD2 (frizzled class receptor 2)
- FZD4 (frizzled class receptor 4)
- FZD5 (frizzled class receptor 5)
- PICK1 (protein interacting with PRKCA 1)
- HLA-C (major histocompatibility complex, class I, C)
- HLA-E (major histocompatibility complex, class I, E)
- UBB (ubiquitin B)
- UBC (ubiquitin C)
- ROR2 (ROR family WNT receptor 2)
- CYBA (cytochrome b-245 alpha chain)
- NOS3 (nitric oxide synthase 3)
- ATP6V0A1 (ATPase H+ transporting V0 subunit a1)
- ATP6V0A2 (ATPase H+ transporting V0 subunit a2)
- APOB (apolipoprotein B)
- STAB1 (stabilin 1)
- STAB2 (stabilin 2)
- CAV1 (caveolin 1)
- GRIA3 (glutamate ionotropic receptor AMPA type subunit 3)
- CYBB (cytochrome b-245 beta chain)
- EPS15 (epidermal growth factor receptor pathway substrate 15)
- EPN2 (epsin 2)
- LAMP1 (lysosome associated membrane protein 1)
- HRG (histidine rich glycoprotein)
- LAMP2 (lysosome associated membrane protein 2)

Set: endocytic vesicle membrane
The lipid bilayer surrounding an endocytic vesicle. (Gene Ontology, GO_0030666)
